Organism: Homo sapiens
Source: Harmonizome dataset PFOCR Pathway Figure Associations 2023
Set type: pathway

Genes (10):
ATM ATR BAX COP1 GLS2 MDM2 PIAS1 SCO2 SIRT1 TIGAR

Set: PMC3030969__F1
Tumor suppressor p53 and its signaling pathway (Pathway Figure Optical Character Recognition, )
Study: PMC3030969
Link: https://pfocr.wikipathways.org/figures/PMC3030969__F1.html
